negative regulation of complement activation
Mus musculus, Gene Ontology annotations

Any process that stops, prevents, or reduces the frequency, rate or extent of complement activation.

Identifier: GO:0045916
Synonyms: down regulation of complement activation; down-regulation of complement activation; downregulation of complement activation; negative regulation of complement cascade
Parent terms: is a negative regulation of immune effector process; is a negative regulation of humoral immune response; is a regulation of complement activation
Regulates: negatively regulates complement activation
Child terms with annotated genes: negative regulation of complement activation, lectin pathway (2); negative regulation of activation of membrane attack complex (3); negative regulation of complement activation, alternative pathway (2); negative regulation of complement activation, classical pathway (6)
Aspect: biological process
Evidence codes: IDA direct assay; IEA electronic annotation; IMP mutant phenotype; ISO sequence orthology; ISS sequence or structural similarity

Genes annotated directly (7):
- Clu (clusterin): involved in, ISS; IEA; ISO
- Cd55b (CD55 molecule, decay accelerating factor for complement B): involved in, ISS; ISO
- Cd55 (CD55 molecule, decay accelerating factor for complement): involved in, ISS; ISO
- Cd59a (CD59a antigen): involved in, IDA PMID:17237428; ISO
- Masp1 (MBL associated serine protease 1): involved in, ISO
- Cd59b (CD59b antigen): acts upstream of or within, IDA PMID:10946279 | involved in, ISO
- Cr1l (complement C3b/C4b receptor 1 like): acts upstream of or within, IMP PMID:10642554 | involved in, ISO; IEA

Further genes annotated to more specific terms (8):
A2m Cd46 Zp3r Susd4 C4bp Vsig4 Cr2 Serping1
